GO0032461 positive regulation of protein oligomerization
Rattus norvegicus, miEAA, miRWalk GO mature

microRNAs (5):
rno-miR-30a-5p, rno-miR-30b-5p, rno-miR-30c-5p, rno-miR-30d-5p, rno-miR-30e-5p
